# enlarged adrenocortical cells

Organism: Mus musculus
Source: Mouse Genome Informatics, Mammalian Phenotype annotations of single-gene genotypes

larger size of cells of the steroid hormone-producing cells of the cortex of the adrenal gland

Genes whose perturbation gives this phenotype (4):
- Cyp11a1 (cytochrome P450, family 11, subfamily a, polypeptide 1): Cyp11a1<tm1Bcc>/Cyp11a1<tm1Bcc> PMID:12145347
- Cyp27a1 (cytochrome P450, family 27, subfamily a, polypeptide 1): Cyp27a1<tm1Elt>/Cyp27a1<tm1Elt> PMID:11001949
- Drd2 (dopamine receptor D2): Drd2<tm1Ebo>/Drd2<tm1Ebo> PMID:9717839
- Nr3c1 (nuclear receptor subfamily 3, group C, member 1): Nr3c1<tm1Gsc>/Nr3c1<tm1Gsc> PMID:7628695

Identifier: MP:0000646
Synonyms: increased adrenocortical cell size
Parent terms: is a abnormal adrenocortical cell morphology
Child terms with annotated genes: enlarged adrenocortical cell nuclei (1)
